Organism: Homo sapiens
Source: MSigDB 2026.2.Hs, GO biological process

Members (9):
- GH1 (growth hormone 1)
- CDH3 (cadherin 3)
- GHRHR (growth hormone releasing hormone receptor)
- IGF1 (insulin like growth factor 1)
- GHRH (growth hormone releasing hormone)
- MYORG (myogenesis regulating glycosidase)
- THORLNC (testis associated oncogenic lncRNA)
- WNT1 (Wnt family member 1)
- PHIP (PHIP subunit of CUL4-Ring ligase complex)

Set: GOBP_POSITIVE_REGULATION_OF_INSULIN_LIKE_GROWTH_FACTOR_RECEPTOR_SIGNALING_PATHWAY
positive regulation of insulin-like growth factor receptor signaling pathway
Exact source: GO:0043568
